# meiotic cytoplasmic streaming phenotype

Organism: Caenorhabditis elegans
Source: WormBase phenotype annotations

The directed movement of substances (such as macromolecules, small molecules, ions) into, out of, or within the cytoplasm of a cell undergoing meiosis is abnormal compared to control.

Genes whose perturbation gives this phenotype (1):
- mei-1 (Meiotic spindle formation protein mei-1): (RNAi) WBPaper00050908

Further genes annotated to more specific terms (5):
- ZC262.7 (Kinesin motor domain-containing protein)
- ret-1 (Reticulon-like protein)
- unc-116 (Kinesin heavy chain)
- tcc-1 (Ribosome-binding protein 1)
- yop-1 (Receptor expression-enhancing protein)

Identifier: WBPhenotype:0002613
Synonyms: meiotic cytoplasmic streaming abnormal; meiotic cytoplasmic streaming variant
Parent terms: is a cytoplasmic streaming phenotype
Child terms with annotated genes: meiotic cytoplasmic streaming defective (5)
